Nephron, Kidney
Mus musculus, singleCellBase

Subtypes: Distal nephron; Early nephrons; Nephron progenitors
Papers: Single cell analysis of the developing Mouse kidney provides deeper insight into marker gene expression and ligand-receptor crosstalk | Cross-platform single cell analysis of kidney development shows stromal cells express Gdnf | The polycomb proteins EZH1 and EZH2 co-regulate chromatin accessibility and nephron progenitor cell lifespan in Mouse | Molecular detection of maturation stages in the developing kidney | The Nuclear Receptor ESRRA Protects from Kidney Disease by Coupling Metabolism and Differentiation
Tissue: Kidney

Markers, PMID 31118232 (4):
Spp1, Cdh16, Spint2, Mal

Markers, PMID 31118232 (4):
Mal, Cdh16, Spp1, Spint2

Markers, PMID 31118232 (1):
- Wnt4 (WNT family member 4)

Markers, PMID 29183737 (1):
- Six2 (sine oculis-related homeobox 2)

Markers, PMID 29183737 (1):
- Six2 (sine oculis-related homeobox 2)

Markers, PMID 31118232 (4):
Cited1, Meox1, Pax2, Six2

Markers, PMID 31118232 (4):
- Cited1 (Cbp/p300-interacting transactivator with Glu/Asp-rich carboxy-terminal domain 1)
- Meox1 (mesenchyme homeobox 1)
- Pax2 (paired box 2)
- Six2 (sine oculis-related homeobox 2)

Markers, PMID 32554463 (6):
- Cited1 (Cbp/p300-interacting transactivator with Glu/Asp-rich carboxy-terminal domain 1)
- Spock2 (sparc/osteonectin, cwcv and kazal-like domains proteoglycan 2)
- Eya1 (EYA transcriptional coactivator and phosphatase 1)
- Crym (crystallin, mu)
- Six2 (sine oculis-related homeobox 2)
- Rspo3 (R-spondin 3)

Markers, PMID 32554463 (3):
Hist1h2ap, Rrm2, Top2a

Markers, PMID 32554463 (4):
- Ccnb2 (cyclin B2)
- Cenpa (centromere protein A)
- H2bc4 (H2B clustered histone 4)
- Hmgb1 (high mobility group box 1)

Markers, PMID 32554463 (4):
Frzb H2bc4 C1qtnf12 Snap91

Markers, PMID 32554463 (3):
Notch2 Spry2 Cbx3

Markers, PMID 32554463 (5):
Rrm2, Notch2, Top2a, Spry2, Cbx3

Markers, PMID 32554463 (6):
Jag1, Lhx1, Pax8, Pou3f3, Tmem100, Wnt4

Markers, PMID 32554463 (5):
Col3a1 Foxd1 Lgals1 Meg3 Meis1

Markers, PMID 33197428 (1):
Six2

Markers, PMID 33301705 (1):
Six1
